Compound: GAMMA-AMINOBUTYRIC ACID
Species: Homo sapiens
Database: Probes & Drugs

Targets (46):
- BLM (BLM RecQ like helicase): biochemical pActivity 8.46
- CYP1A2 (cytochrome P450 family 1 subfamily A member 2): biochemical pActivity 4.5
- GABBR1 (gamma-aminobutyric acid type B receptor subunit 1): agonist; biochemical pActivity 7.6; cellular pActivity 6.28
- GABBR2 (gamma-aminobutyric acid type B receptor subunit 2): agonist; biochemical pActivity 7.6; cellular pActivity 6.28
- GABRA1 (gamma-aminobutyric acid type A receptor subunit alpha1): biochemical pActivity 7.49
- GABRA2 (gamma-aminobutyric acid type A receptor subunit alpha2): biochemical pActivity 7.49
- GABRA3 (gamma-aminobutyric acid type A receptor subunit alpha3): biochemical pActivity 7.49
- GABRA4 (gamma-aminobutyric acid type A receptor subunit alpha4): biochemical pActivity 7.49
- GABRA5 (gamma-aminobutyric acid type A receptor subunit alpha5): biochemical pActivity 7.49
- GABRA6 (gamma-aminobutyric acid type A receptor subunit alpha6): biochemical pActivity 7.49
- GABRB1 (gamma-aminobutyric acid type A receptor subunit beta1): biochemical pActivity 7.49
- GABRB2 (gamma-aminobutyric acid type A receptor subunit beta2): biochemical pActivity 7.49
- GABRB3 (gamma-aminobutyric acid type A receptor subunit beta3): biochemical pActivity 7.49
- GABRD (gamma-aminobutyric acid type A receptor subunit delta): biochemical pActivity 7.49
- GABRE (gamma-aminobutyric acid type A receptor subunit epsilon): biochemical pActivity 7.49
- GABRG1 (gamma-aminobutyric acid type A receptor subunit gamma1): biochemical pActivity 7.49
- GABRG2 (gamma-aminobutyric acid type A receptor subunit gamma2): biochemical pActivity 7.49
- GABRG3 (gamma-aminobutyric acid type A receptor subunit gamma3): biochemical pActivity 7.49
- GABRP (gamma-aminobutyric acid type A receptor subunit pi): biochemical pActivity 7.49
- GABRQ (gamma-aminobutyric acid type A receptor subunit theta): biochemical pActivity 7.49
- GABRR1 (gamma-aminobutyric acid type A receptor subunit rho1): biochemical pActivity 6.28; cellular pActivity 6.28
- GABRR2 (gamma-aminobutyric acid type A receptor subunit rho2): cellular pActivity 5.77
- GABRR3 (gamma-aminobutyric acid type A receptor subunit rho3): biochemical pActivity 6.24
- GP6 (glycoprotein VI platelet): biochemical pActivity 7.39
- HDAC1 (histone deacetylase 1): cellular pActivity 5.09
- HDAC10 (histone deacetylase 10): cellular pActivity 5.09
- HDAC11 (histone deacetylase 11): cellular pActivity 5.09
- HDAC2 (histone deacetylase 2): cellular pActivity 5.09
- HDAC3 (histone deacetylase 3): cellular pActivity 5.09
- HDAC4 (histone deacetylase 4): cellular pActivity 5.09
- HDAC5 (histone deacetylase 5): cellular pActivity 5.09
- HDAC6 (histone deacetylase 6): cellular pActivity 5.09
- HDAC7 (histone deacetylase 7): cellular pActivity 5.09
- HDAC8 (histone deacetylase 8): cellular pActivity 5.09
- HDAC9 (histone deacetylase 9): cellular pActivity 5.09
- ITGA4 (integrin subunit alpha 4): binding agent
- KCTD12 (potassium channel tetramerization domain containing 12): agonist; biochemical pActivity 5.4
- KCTD16 (potassium channel tetramerization domain containing 16): agonist; biochemical pActivity 5.4
- KCTD8 (potassium channel tetramerization domain containing 8): agonist; biochemical pActivity 5.4
- LMNA (lamin A/C): biochemical pActivity 6.68
- NPSR1 (neuropeptide S receptor 1): biochemical pActivity 4.5
- SLC6A1 (solute carrier family 6 member 1): inhibitor; biochemical pActivity 5.3; cellular pActivity 5.39
- SLC6A11 (solute carrier family 6 member 11): inhibitor; biochemical pActivity 5.16; cellular pActivity 5.4
- SLC6A12 (solute carrier family 6 member 12): biochemical pActivity 4.44; cellular pActivity 5.12
- SLC6A13 (solute carrier family 6 member 13): biochemical pActivity 5.22; cellular pActivity 4.58
- THRB (thyroid hormone receptor beta): biochemical pActivity 4.7
